hereditary spastic paraplegia 72B
Rattus norvegicus, Rat Genome Database disease ontology annotations

A hereditary spastic paraplegia that has material basis in compound heterozygous mutation in the REEP2 gene on chromosome 5q31.

Identifier: DOID:0070642
Synonyms: autosomal recessive spastic paraplegia type 72; spastic paraplegia 72, autosomal recessive; spastic paraplegia 72B; spastic paraplegia 72B, autosomal recessive; SPG72B
Parent terms: is a autosomal recessive disease; is a hereditary spastic paraplegia
Evidence codes: ISO sequence orthology

Genes annotated directly (1):
- Reep2 (receptor accessory protein 2): ISO from OMIM; ISO from ClinVar PMID:25741868
